Organism: Homo sapiens
Source: Harmonizome dataset HuBMAP ASCT+B Annotations
Set type: cell type
Association: gene-cell type associations from curated genetic association studies
Measurement: association by various assays and literature curation

Genes (9):
COL1A2, COL6A3, DCN, FBLN1, FGFR2, FLNB, LGR4, LGR6, MFAP4

Gene set: Trachea_CT1_perichondrial fibroblast
Link: http://purl.obolibrary.org/obo/CL_4033025
